Gene list: MP_ABNORMAL_ENTEROCYTE_PROLIFERATION
Species: Mus musculus
Database: MSigDB 2026.2.Mm, Mammalian Phenotype Ontology
Description: anomaly in the ability of the enterocyte cell population to undergo expansion by cell division
Exact source: MP:0008883

Members (32):
Guca2a Gatm Nrip1 Thra Vipr1 Dnajc27 Fpr2 Tmem258 Tlr4 Apc Epcam Tcf7l2 Myc Sav1 Hprt1 B3gnt6 Fads1 Vsig4 Slc24a3 Nlrp6 Esr2 Cldn15 Mir139 Adam17 Misp
Cdhr5 Muc13 Terc Muc2 Tmpo Itgb4 Map3k8
